# protein localization to nucleus

Organism: Danio rerio
Source: FishEnrichr library Phenotype GeneRIF
Set type: genes linked to the term through PubMed papers that mention both

Genes (11):
yap1 gata5 rpl22l1 dre-mir-9-1 192346 rpl22 mkks ago2 smarcc1a sox2 net1
